Organism: Mus musculus
Source: CellMarker 2.0
Tissue: Liver
Condition: Hepatocellular Cancer

Marker genes (5):
- E-cadherin: experiment (PMID 31128422)
- Hnf4a (hepatic nuclear factor 4, alpha): experiment (PMID 34588223)
- Krt19 (keratin 19): experiment (PMID 34588223)
- Sox9 (SRY (sex determining region Y)-box 9): experiment (PMID 34588223)
- Twf1 (twinfilin actin binding protein 1): reported as A6; experiment (PMID 34588223)

Cell type: Epithelial cell, Liver, Hepatocellular Cancer
Cell Ontology: CL:0000066
Papers: A Novel lncRNA IHS Promotes Tumor Proliferation and Metastasis in HCC by Regulating the ERK- and AKT/GSK-3β-Signaling Pathways. Molecular therapy. Nucleic acids 2019 (PMID 31128422) | Lineage tracing and single-cell analysis reveal proliferative Prom1+ tumour-propagating cells and their dynamic cellular transition during liver cancer progression. Gut 2021 (PMID 34588223)
